Synaptic term: synaptic vesicle clustering
Species: Homo sapiens
Database: SynGO expert annotations, shown on human orthologs
Identifier: GO:0097091
Parent terms: under synaptic vesicle cycle

Genes annotated directly (9):
- SYN3 (synapsin III): (Cultured neurons, Genetic transformation, Confocal, Whole-cell patch clamp, Optical physiology) PMID 12040043
- SYN2 (synapsin II): (Cultured neurons, Genetic transformation, Over-expression, Wide-field fluorescence, Electrophysiology) PMID 18945891
- ABI2 (abl interactor 2): (Intact tissue, Genetic transformation, Confocal) PMID 23028145
- PCLO (piccolo presynaptic cytomatrix protein): (Cultured neurons, Genetic transformation, Electron Microscopy) PMID 20332206
- ABI1 (abl interactor 1): (Intact tissue, Genetic transformation, Confocal) PMID 23028145
- CTBP1 (C-terminal binding protein 1): (Intact tissue, Cultured neurons, Genetic transformation, Electron Microscopy, Wide-field fluorescence) PMID 32075774
- CTNNB1 (catenin beta 1): (Intact tissue, Genetic transformation, Electron Microscopy) PMID 14622577
- DOCK1 (dedicator of cytokinesis 1): (Intact tissue, Genetic transformation, Over-expression, Confocal) PMID 22451697
- BSN (bassoon presynaptic cytomatrix protein): (Cultured neurons, Genetic transformation, Electron Microscopy) PMID 20332206
